Acute infectious disease
Homo sapiens, DisGeNET, all sources

UMLS: C0275518
Class: Disease or Syndrome

Score below 0.1, mostly text-mined (198):
IFNG, IL1B, CRP, IL6, IL10, IL17A, ITIH4, TNF, IFNL3, AGRP, ALB, CCR5, TLR2, ARTN, CASP1, CD9, CD28, CD38, CDK9, CYBB, FCGR3A, FCGR3B, IL4, IL11, ITGAX,
MBL2, MIP, NOS2, PDCD1, CCL2, CCL5, TRBV20OR9-2, TMED2, TPPP, CHP1, KLHL2, IL22, SMOX, HAMP, NLRP3, NRSN1, CCR2, H3P19, ADCYAP1, AIRE, FAS, ATF3, B2M, BCHE, BCL2,
CA1, MS4A1, ENTPD1, CD69, CD74, CEL, CCR1, CCR3, LTB4R, CTAA1, CTLA4, DEFB1, ENO1, ESR1, FANCC, FCGR1A, FCGR1BP, FN1, FOS, FOSB, FPR2, G6PD, GATA1, GATA2, CBLIF,
GNAO1, CXCR3, GPT, GZMB, CFH, HIVEP1, HLA-B, HLA-DQB1, HLA-DQB2, HMOX1, HSPA4, ICAM1, IFI27, IFNA1, IFNA13, IFNB1, IL1RN, IL2, IL2RA, IL4R, IL7R, IL13, IL18, IRF3, ISG20,
ITGA1, ITGB1, EIF6, JUN, JUNB, JUND, LNPEP, LY6E, MEFV, MPO, MYD88, NCAM1, NFIC, P2RX7, SERPINA1, SERPINB6, SERPINE2, POMC, PPARG, PRG2, MAPK3, PSMD9, PLAAT4, SAA1, SAA2,
SAA3P, SAA4, MAPK12, CCL3, CCL4, XCL1, SRY, TRIM21, STAT1, TAP1, TAP2, TFRC, TGFB1, THBS1, TMSB4X, TNFRSF1A, TP53, VEGFA, VIPR1, ZFP36, HSPB3, MYOM2, HACD1, PDLIM7, CCL4L2,
BET1, TLR6, CAP1, ZNRD2, SORBS1, DCTN6, SLC27A5, NT5C2, BRD4, PTPN22, LAT, B3GAT1, AGO2, CD274, EFEMP2, ERVW-1, CLEC4A, TMED7, TLR7, ISYNA1, IL23A, IL17D, KRT20, NPDC1, IL21,
APOBEC3G, ERVK-6, IFIH1, SEMA4A, PARP9, HDGFL2, HSH2D, TRIM5, ZNF622, HGSNAT, CDHR3, IL27, COPD, NANOS2, STING1, TICAM2, CCL4L1, MIR132, AD12, TMED7-TICAM2, ERVK-20, IFNL4, H3P23
